Organism: Caenorhabditis elegans
Source: Alliance of Genome Resources disease annotations
Evidence codes: IEA electronic annotation

Associated genes (8):
- cht-1 (putative endochitinase): implicated via orthology, IEA based on CHIT1 (Hsa)
- gba-1 (Putative glucosylceramidase 1): implicated via orthology, IEA based on GBA1 (Hsa), Gba1 (Mmu), Gba1a (Dme), Gba1b (Dme)
- gba-2 (Putative glucosylceramidase 2): implicated via orthology, IEA based on GBA1 (Hsa), Gba1 (Mmu), Gba1a (Dme), Gba1b (Dme)
- gba-3 (Putative glucosylceramidase 3): implicated via orthology, IEA based on GBA1 (Hsa), Gba1 (Mmu), Gba1a (Dme), Gba1b (Dme)
- gba-4 (Putative glucosylceramidase 4): implicated via orthology, IEA based on GBA1 (Hsa), Gba1 (Mmu), Gba1a (Dme), Gba1b (Dme)
- pyk-1 (Pyruvate kinase): implicated via orthology, IEA based on PKLR (Hsa)
- spp-10 (Saposin B-type domain-containing protein): implicated via orthology, IEA based on Psap (Mmu)
- spp-8 (Saposin B-type domain-containing protein): implicated via orthology, IEA based on Psap (Mmu)

Disease: Gaucher's disease
A sphingolipidosis characterized by deficiency of the enzyme glucocerebrosidase which results in the accumulation of harmful quantities of the glycolipid glucocerebroside throughout the body, especially within the bone marrow, spleen and liver.
Identifier: DOID:1926
Synonyms: acid beta-glucosidase deficiency; acid beta-glucosidase deficiency disease; cerebroside lipidosis syndrome; chronic Gaucher disease; Gaucher disease; Gauchers Disease
Parent terms: is a sphingolipidosis
Child terms with annotated genes: Gaucher's disease type I (4); Gaucher's disease type II (4); Gaucher's disease type III (4); Gaucher's disease perinatal lethal (4); atypical Gaucher's disease due to saposin C deficiency (2)
